GO term: cellular response to diacyl bacterial lipopeptide
Species: Canis lupus familiaris
Database: Gene Ontology annotations
Description: Any process that results in a change in state or activity of a cell (in terms of movement, secretion, enzyme production, gene expression, etc.) as a result of a diacylated bacterial lipopeptide stimulus.
Identifier: GO:0071726
Synonyms: cellular response to diacylated bacterial lipoprotein
Parent terms: is a cellular response to bacterial lipopeptide; is a response to diacyl bacterial lipopeptide
Aspect: biological process
Evidence codes: IEA electronic annotation; ISS sequence or structural similarity

Genes annotated directly (2):
- CD36 (CD36 molecule): involved in, IEA
- TLR2 (toll like receptor 2): involved in, ISS
